GO0032956 regulation of actin cytoskeleton organization
Mus musculus, miEAA, miRWalk GO mature

microRNAs (19):
mmu-miR-223-3p mmu-miR-301b-3p mmu-miR-149-5p mmu-miR-17-5p mmu-miR-7b-5p mmu-miR-30e-5p mmu-miR-124-3p mmu-mir-100 mmu-miR-24-3p mmu-miR-181a-5p mmu-miR-34b-5p mmu-miR-362-5p mmu-let-7b-5p mmu-miR-15a-5p mmu-miR-190a-5p mmu-miR-425-5p mmu-miR-324-3p mmu-miR-340-5p mmu-miR-9-5p
